Relations of Homo sapiens EXT1 in curated interaction databases, through Pathway Commons

EXT1 interacts with ATF2 (BIND) [PMID 15546613]; ATP2A1 (BioGRID) [PMID 33961781]; ATP2A3 (BioGRID) [PMID 33961781]; B4GAT1 (IntAct/BioGRID) [PMID 28514442, 33961781]; C1orf54 (BioGRID) [PMID 33961781]; CCL3 (BioGRID) [PMID 33961781]; CD79B (IntAct/BioGRID) [PMID 28514442]; CHRNB2 (BioGRID) [PMID 33961781]; CHUK (BIND) [PMID 15808510]; CLEC12B (BioGRID) [PMID 33961781]; CNTF (IntAct/BioGRID) [PMID 17353931]; CRP (IntAct/BioGRID) [PMID 28514442, 33961781]; CTNNB1 (BIND) [PMID 15592430]; E2F1 (BIND) [PMID 11799067, 15706352]; E2F2 (BIND) [PMID 15706352]; E2F3 (BIND) [PMID 15706352]; E2F4 (BIND) [PMID 11799067, 15525513, 15706352, 15782160]; ERBB2 (BIND) [PMID 15380516]; ERGIC3 (IntAct/BioGRID) [PMID 26186194, 28514442, 33961781]; ESR1 (BIND) [PMID 15808510]; EXT2 (IntAct/BioGRID/HPRD) [PMID 10639137, 10679296, 28514442, 33961781, 35137078]; EXTL3 (BioGRID) [PMID 33961781]; FBXW7 (IntAct/BioGRID) [PMID 27229929]; FUBP1 (BIND) [PMID 15502847]; GAA (IntAct/BioGRID) [PMID 28514442, 33961781].
EXT1 interacts with GALNT10 (BioGRID) [PMID 33961781]; GOLPH3 (BioGRID) [PMID 34473204]; GOLPH3L (BioGRID) [PMID 34473204]; GRAMD1B (BioGRID) [PMID 33961781]; H4C1 (BIND) [PMID 15765097]; H4C11 (BIND) [PMID 15765097]; H4C12 (BIND) [PMID 15765097]; H4C13 (BIND) [PMID 15765097]; H4C14 (BIND) [PMID 15765097]; H4C15 (BIND) [PMID 15765097]; H4C16 (BIND) [PMID 15765097]; H4C2 (BIND) [PMID 15765097]; H4C3 (BIND) [PMID 15765097]; H4C4 (BIND) [PMID 15765097]; H4C5 (BIND) [PMID 15765097]; H4C6 (BIND) [PMID 15765097]; H4C8 (BIND) [PMID 15765097]; H4C9 (BIND) [PMID 15765097]; HDAC1 (BIND) [PMID 15674334]; HLA-DQA1 (BioGRID) [PMID 33961781]; IFI35 (BIND) [PMID 15380516]; JUN (BIND) [PMID 15546613]; KIF14 (BioGRID) [PMID 31586073]; LLCFC1 (BioGRID) [PMID 33961781]; LRRC55 (BioGRID) [PMID 33961781].
EXT1 interacts with MKRN2 (BioGRID) [PMID 32460013]; MPPE1 (IntAct/BioGRID) [PMID 28514442, 33961781]; MYC (BIND) [PMID 15856024]; MYH1 (IntAct) [PMID 17353931]; NAAA (IntAct/BioGRID) [PMID 26186194, 28514442, 33961781]; NCOA3 (BIND) [PMID 15808510]; NDST1 (IntAct) [PMID 35137078]; NFATC2 (BIND) [PMID 15897878]; NHLRC3 (BioGRID) [PMID 33961781]; NOTCH1 (IntAct/BioGRID) [PMID 27229929]; NRROS (IntAct/BioGRID) [PMID 28514442, 33961781]; NRSN1 (BioGRID) [PMID 33961781]; ORC2 (BIND) [PMID 15910003]; OSTF1 (IntAct/BioGRID) [PMID 17353931]; PDGFRA (BioGRID) [PMID 33961781]; PEX19 (IntAct/BioGRID) [PMID 26186194, 28514442, 33961781]; PLAUR (IntAct/BioGRID) [PMID 26186194, 28514442, 33961781]; POLR2A (BIND) [PMID 15808510, 15899964]; PRKCD (BIND) [PMID 12805378]; PTCH1 (IntAct/BioGRID) [PMID 26186194, 28514442, 33961781]; RARA (BIND) [PMID 12805378]; RBL2 (BIND) [PMID 15525513]; REST (BIND) [PMID 15035981]; SCGB1C1 (BioGRID) [PMID 33961781]; SCGB2A1 (BioGRID) [PMID 33961781].
EXT1 interacts with SCGB2A2 (IntAct/BioGRID) [PMID 28514442, 33961781]; SLC39A5 (IntAct/BioGRID) [PMID 28514442, 33961781]; SMARCA4 (BIND) [PMID 15035981]; SMARCC2 (BIND) [PMID 15035981]; SP1 (BIND) [PMID 15674334]; SYNE4 (IntAct/BioGRID) [PMID 26186194, 28514442, 33961781]; SYP (IntAct/BioGRID) [PMID 28514442]; TAF1 (BIND) [PMID 15899964]; TCF7L2 (BIND) [PMID 16007074]; TFR2 (IntAct/BioGRID) [PMID 28514442]; TGOLN2 (BioGRID) [PMID 35696571]; TMEM59 (BioGRID) [PMID 33961781]; TMPRSS13 (BioGRID) [PMID 33961781]; TNIP2 (BioGRID) [PMID 27609421]; TOR1AIP2 (IntAct/BioGRID) [PMID 28514442, 33961781]; TP53 (BIND) [PMID 14623878, 15607964, 15674334]; TRAP1 (BioGRID/HPRD) [PMID 10545594]; TTYH1 (BioGRID) [PMID 33961781]; XRCC5 (BIND) [PMID 15910003]; ZBTB17 (BIND) [PMID 15856024]; ZNF236 (BIND) [PMID 15897878]; ZP2 (BioGRID) [PMID 33961781].
EXT1 is in a complex with EXT2 (IntAct/CORUM) [PMID 10639137, 14681455, 36402845, 36593275].